Organism: Homo sapiens
Source: Harmonizome dataset HMDB Metabolites of Enzymes
Set type: metabolite
Association: protein-metabolite associations by manual literature curation
Measurement: association by literature curation

Genes (34):
APOA1, APOA4, APOA5, APOB, APOC3, APOE, CD36, CEL, CES1, CETP, CPT1A, CPT1B, CPT2, DGAT1, DGAT2, LIPA, LIPC, LIPE, LIPF, LIPG, LPL, MGLL, MOGAT1, MOGAT2, MOGAT3,
MTTP, P4HB, PLB1, PNLIP, PNLIPRP1, PNLIPRP2, PNPLA3, PNPLA4, SLC27A1

Set: TG(20:3n6/22:5(4Z,7Z,10Z,13Z,16Z)/20:4(8Z,11Z,14Z,17Z))
Link: http://www.hmdb.ca/metabolites/HMDB53924
